# T cell receptor alpha locus at 14q11.2 (TRA)

Organism: Homo sapiens
Source: HGNC gene groups

The TRA locus at 14q11.2 contains TRAV (variable) genes, TRAJ (joining) genes and one TRAC (constant) gene. References: PMID:24600447.

Members (117):
TRA TRAC TRAJ1 TRAJ10 TRAJ11 TRAJ12 TRAJ13 TRAJ14 TRAJ15 TRAJ16 TRAJ17 TRAJ18 TRAJ19 TRAJ2 TRAJ20 TRAJ21 TRAJ22 TRAJ23 TRAJ24 TRAJ25 TRAJ26 TRAJ27 TRAJ28 TRAJ29 TRAJ3
TRAJ30 TRAJ31 TRAJ32 TRAJ33 TRAJ34 TRAJ35 TRAJ36 TRAJ37 TRAJ38 TRAJ39 TRAJ4 TRAJ40 TRAJ41 TRAJ42 TRAJ43 TRAJ44 TRAJ45 TRAJ46 TRAJ47 TRAJ48 TRAJ49 TRAJ5 TRAJ50 TRAJ51 TRAJ52
TRAJ53 TRAJ54 TRAJ55 TRAJ56 TRAJ57 TRAJ58 TRAJ59 TRAJ6 TRAJ60 TRAJ61 TRAJ7 TRAJ8 TRAJ9 TRAV1-1 TRAV1-2 TRAV10 TRAV11 TRAV12-1 TRAV12-2 TRAV12-3 TRAV13-1 TRAV13-2 TRAV14DV4 TRAV15 TRAV16
TRAV17 TRAV18 TRAV19 TRAV2 TRAV20 TRAV21 TRAV22 TRAV23DV6 TRAV24 TRAV25 TRAV26-1 TRAV26-2 TRAV27 TRAV28 TRAV29DV5 TRAV3 TRAV30 TRAV31 TRAV32 TRAV33 TRAV34 TRAV35 TRAV36DV7 TRAV37 TRAV38-1
TRAV38-2DV8 TRAV39 TRAV4 TRAV40 TRAV41 TRAV5 TRAV6 TRAV7 TRAV8-1 TRAV8-2 TRAV8-3 TRAV8-4 TRAV8-5 TRAV8-6 TRAV8-7 TRAV9-1 TRAV9-2

Identifier: HGNC group 371
Parent terms: subgroup of T cell receptors (TR)
